# mitochondrial myopathy

Organism: Xenopus tropicalis
Source: Alliance of Genome Resources disease annotations
Evidence codes: IEA electronic annotation

A myopathy that is characterized by mitochondrial dysfunction.

Associated genes (11):
- adck2 (aarF domain containing kinase 2): implicated via orthology, IEA based on Adck2 (Mmu)
- col15a1 (collagen, type XV, alpha 1): implicated via orthology, IEA based on Mp (Dme)
- col18a1 (collagen type XVIII alpha 1): implicated via orthology, IEA based on Mp (Dme)
- cox10 (cytochrome c oxidase assembly factor heme A:farnesyltransferase COX10): implicated via orthology, IEA based on Cox10 (Mmu)
- eya1 (EYA transcriptional coactivator and phosphatase 1): marker via orthology, IEA based on EYA1 (Hsa)
- iscu (iron-sulfur cluster assembly enzyme): implicated via orthology, IEA based on ISU1 (Sce), ISU2 (Sce)
- slc25a4 (solute carrier family 25 member 4): implicated via orthology, IEA based on PET9 (Sce), SLC25A4 (Hsa)
- slc25a5 (solute carrier family 25 member 5): implicated via orthology, IEA based on PET9 (Sce)
- timm22 (translocase of inner mitochondrial membrane 22 homolog): implicated via orthology, IEA based on TIM22 (Sce)
- trmt5 (tRNA methyltransferase 5): implicated via orthology, IEA based on TRM5 (Sce)
- trmu (tRNA mitochondrial 2-thiouridylase): implicated via orthology, IEA based on TRMU (Hsa)

Further genes annotated to more specific terms (40):
- aifm1 (apoptosis inducing factor, mitochondria associated 1)
- aqp4 (aquaporin 4)
- atp7a (ATPase copper transporting alpha)
- chchd10 (coiled-coil-helix-coiled-coil-helix domain containing 10)
- chchd2 (coiled-coil-helix-coiled-coil-helix domain-containing 2)
- coa5 (cytochrome c oxidase assembly factor 5)
- coa6 (cytochrome c oxidase assembly factor 6)
- cox11 (cytochrome c oxidase copper chaperone COX11)
- cox15 (cytochrome c oxidase assembly homolog COX15)
- cox6a1 (cytochrome c oxidase subunit 6A1)
- cox6a2 (cytochrome c oxidase subunit VIa polypeptide 2)
- cox6b1 (cytochrome c oxidase subunit VIb polypeptide 1 (ubiquitous))
- dguok (deoxyguanosine kinase)
- fbxl4 (F-box and leucine-rich repeat protein 4)
- fdx2 (ferredoxin 1-like)
- LOC100487834 (aquaporin-4)
- LOC100490752 (tRNA pseudouridine synthase A)
- LOC116410962 (mitochondrial genome maintenance exonuclease 1-like)
- mgme1 (mitochondrial genome maintenance exonuclease 1)
- mrm2 (mitochondrial rRNA methyltransferase 2)
- msto1 (misato 1, mitochondrial distribution and morphology regulator)
- opa1 (optic atrophy 1 (autosomal dominant))
- polg (polymerase (DNA) gamma, catalytic subunit)
- polg2 (polymerase (DNA directed), gamma 2, accessory subunit)
- rnaseh1 (ribonuclease H1)
- rrm1 (ribonucleotide reductase M1)
- rrm2b (ribonucleotide reductase M2 B (TP53 inducible))
- sco2 (synthesis of cytochrome C oxidase 2)
- sdhb (succinate dehydrogenase complex subunit B, iron sulfur (Ip))
- sucla2 (succinate-CoA ligase, ADP-forming, beta subunit)
- tfam (transcription factor A, mitochondrial)
- tk2 (thymidine kinase 2, mitochondrial)
- tmem70 (transmembrane protein 70)
- top3a (DNA topoisomerase III alpha)
- tsfm (Ts translation elongation factor, mitochondrial)
- twnk (twinkle mtDNA helicase)
- tymp (thymidine phosphorylase)
- vars1 (valyl-tRNA synthetase 1)
- vars2 (valyl-tRNA synthetase 2, mitochondrial)
- yars2 (tyrosyl-tRNA synthetase 2)

Identifier: DOID:699
Synonyms: Luft's disease; Luft disease; megaconial myopathies; Megaconial Myopathy; Mitochondrial Myopathies; Pleoconial Myopathies
Parent terms: is a myopathy; is a Mitochondrial Cytopathy
Child terms with annotated genes: episodic mitochondrial myopathy with optic atrophy and reversible leukoencephalopathy (1); mitochondrial myopathy and ataxia (1); myopathy, lactic acidosis, and sideroblastic anemia (2); mitochondrial DNA depletion syndrome 11 (2); mitochondrial DNA depletion syndrome 12a (1); mitochondrial DNA depletion syndrome 12b (2); mitochondrial DNA depletion syndrome 14 (1); mitochondrial DNA depletion syndrome 15 (1); isolated mitochondrial myopathy (2); combined oxidative phosphorylation deficiency 3 (1); chronic progressive external ophthalmoplegia (12); mitochondrial encephalomyopathy (24); Mitochondrial DNA Depletion Syndrome, Hepatocerebral Form, Autosomal Recessive (1)
